Disease: autosomal dominant nonsyndromic hearing loss 69
Species: Homo sapiens
Database: GenCC gene-disease validity submissions
Identifier: MONDO:0014738

Genes (1):
- KITLG (KIT ligand): strong (autosomal dominant, Labcorp Genetics (formerly Invitae)) PMID:1280558 PMID:26522471
